Organism: Mus musculus
Source: DIANA-TarBase v9

Targets supported by HITS-CLIP (3):
Notch2, S1pr3, Tmem109

Targets supported by RNA-Seq (251):
1700013H16Rik, 2310061I04Rik, 6430548M08Rik, Abca3, Abca7, Abcb1a, Acad12, Acot7, Acvr2b, Adap1, Adcy3, Adissp, Agpat1, AI661453, Aifm3, Alg1, Angel1, Apln, Arhgef2, Arrdc2, AU040320, B4galnt4, Bad, Bbln, Bcor,
Bicdl1, Brsk2, Btbd6, Cacna1a, Cacna1b, Cadps2, Camk2n1, Camk4, Card10, Casz1, Cbx2, Ccdc61, Cdc34, Cdc42bpg, Cdh24, Cecr2, Ciart, Cilp2, Cited1, Cldn5, Clec14a, Clip1, Cma1, Coq8a, Cpne7,
Cpt1b, Crip2, Crybg2, Ctla2a, Cux2, Dbndd2, Desi1, Dgat2, Dipk1b, Dlx1, Dmrt3, Dmrtb1, Dnd1, Dnmt3b, Doc2a, Donson, Dpep3, Dusp2, Dvl1, Ebf3, Eef2k, Egr4, Eif3j2, Epha8, Erg,
Evpl, Fa2h, Fam117a, Fam78a, Fbxl20, Fbxo31, Fcho1, Fhl3, Flywch2, Fnip2, Frmd5, Fzd9, Gadd45g, Galnt12, Galnt6, Garem2, Gcat, Gdpgp1, Gfer, Gfy, Glis1, Gm49394, Gna11, Gramd2a, Grik3,
Grk2, Grm4, H1f10, Haus8, Hcn2, Hectd3, Henmt1, Hes1, Hmga1, Hrk, Htr1d, Hyal2, Ina, Ipo13, Isl2, Jade2, Jag2, Jph3, Kank3, Kifc2, Kit, Klc3, Klf10, Klhdc4, Klrg2,
Lama5, Llgl2, Lpcat4, Lrp8, Lsm14b, M1ap, Madd, Map3k9, Map7d2, Mast3, Matn4, Mcpt2, Mcpt4, Mecr, Meiosin, Mex3d, Mfsd12, Mov10l1, Mroh1, Mrpl38, Mvd, Myo19, Myrf, N4bp3, Nanos1,
Nat8l, Nbeal2, Ncdn, Ndrg4, Nek3, Nelfe, Nrn1l, Nrtn, Numbl, Obscn, Osbp2, Ovol1, Padi2, Pbx4, Pcsk1n, Pde4a, Pdxp, Phlda2, Phospho1, Pip4k2b, Plxnd1, Polrmt, Pou3f1, Ppp1r14b, Ppp2r5b,
Ppt2, Prkag2, Prtn3, Ptp4a3, Rab11fip1, Rab11fip4, Radil, Rap1gap, Rarg, Rasd2, Rasef, Rasip1, Rbmxl2, Reep6, Rims1, Rnf157, Rnf166, Rpl29, Rps6ka1, Rras, Runx3, Samd1, Scn5a, Scube2, Scube3,
Sec31b, Sema6b, Serpina3g, Slc17a7, Slc27a2, Slc27a4, Slc29a4, Slc2a8, Slc4a11, Slc5a6, Slc6a17, Smagp, Smc1b, Smim24, Sncb, Sohlh1, Sox10, Sox3, Spag4, Spint1, Spns2, Sptbn5, Ss18l1, Stk32c, Stradb,
Syce2, Sycp3, Tagap1, Tbx1, Them6, Tie1, Timcc, Tmem151b, Tmem232, Tpcn2, Tpsb2, Trnp1, Tsen54, Txnrd3, Uchl1, Uqcc2, Ybx2, Ydjc, Zdhhc18, Zfat, Zfp296, Zfp523, Zfp541, Zfp839, Znhit2,
Zswim5

microRNA: mmu-miR-202-5p
